Set: MP_ABNORMAL_CLUB_CELL_MORPHOLOGY
Species: Mus musculus
Database: MSigDB 2026.2.Mm, Mammalian Phenotype Ontology
Description: any structural anomaly of the rounded, club-shaped, nonciliated cell protruding between ciliated cells in bronchiolar epithelium, believed to be secretory in function
Exact source: MP:0010809

Members (9):
- Cby1 (chibby family member 1, beta catenin antagonist)
- Crb3 (crumbs family member 3)
- Crh (corticotropin releasing hormone)
- Hes1 (hes family bHLH transcription factor 1)
- Hikeshi (heat shock protein nuclear import factor)
- Lipa (lipase A, lysosomal acid type)
- Mmp14 (matrix metallopeptidase 14 (membrane-inserted))
- Thbs1 (thrombospondin 1)
- Wfdc2 (WAP four-disulfide core domain 2)
